glycogen-synthase-kinase-3
Homo sapiens, Harmonizome dataset Phosphosite Textmining Biological Term Annotations

Set type: biological term
Association: protein-biological term associations by occurrence of biological term in abstracts of publications describing phosphosite on protein
Measurement: association by text-mining

Genes (401):
ACACA, ADAM17, ADD2, ADRB2, AFAP1L2, AGTR1, AKT1, ALK, ANKRD28, APBB1, APC, APP, AQP2, ARHGAP31, ARHGEF2, ARHGEF7, ARRB1, ATF1, ATF2, ATM, ATP1A1, ATXN3, AXIN1, BAD, BAX,
BCAM, BCL2, BCL2L11, BCL2L12, BCL3, BCLAF1, BEX1, BIK, BLVRA, BMAL1, BMPR1A, BORA, BRAF, BTG2, CABYR, CACNA1B, CACNB1, CAD, CALD1, CAMK2A, CAMK2B, CANX, CAV1, CCDC6, CCKBR,
CCND1, CCND2, CCND3, CCNE1, CCR5, CCR7, CDC25A, CDC25C, CDH1, CDK1, CDK2, CDK5, CDKN1A, CDKN1B, CDX2, CEBPA, CEBPB, CENPE, CFL1, CHEK1, CHEK2, CHUK, CIITA, CLASP2, CLDN16,
CLOCK, CNN3, CREB1, CREBBP, CRHR1, CRMP1, CRTC2, CRY2, CSF1R, CTLA4, CTNNB1, CTNND1, CTNND2, CTPS1, CTTN, DAB1, DAZAP1, DCX, DISC1, DLG4, DNM1, DNM1L, DOK1, DPYSL2, DPYSL3,
DROSHA, DUSP1, DUSP29, DUSP5, DUSP6, E2F1, EEF2, EEF2K, EGFR, EIF2AK2, EIF2B5, EIF2S1, EIF4E, EIF4G1, ELK1, ELK3, ELK4, EP300, EPOR, ERBB2, ESR1, ETS1, ETS2, EWSR1, EXOC7,
EZR, FADD, FBXO4, FCGR2B, FGFR1, FGFR3, FLT1, FOS, FOSL1, FOXO1, FOXO3, FRAT1, GAB1, GAB2, GAP43, GATA4, GCM1, GIT1, GJA1, GPHN, GRIN1, GRK2, GSK3A, GSK3B, GYS1,
H1-5, H2AX, H2BC3, H3-3B, H3C1, HDAC4, HDAC6, HIF1A, HNRNPA1, HNRNPD, HRAS, HSF1, HSP90AA1, HSP90AB1, HSPA1A, HSPB1, HSPB8, HTR1B, IKBKB, IL22RA1, IL33R, INSR, IRF3, IRS1, IRS2,
ITGB3, JAK2, JUN, JUNB, JUND, KAT5, KDR, KIT, KLC2, KLF4, KLF5, KRT18, KRT8, KSR1, LAT, LCK, LEPR, LIFR, LIPE, LPCAT1, LRP1, LRP2, LRP6, MACF1, MAFA,
MAP1B, MAP2, MAP2K1, MAP2K2, MAP2K3, MAP2K4, MAP3K11, MAP3K7, MAPK1, MAPK14, MAPK3, MAPK6, MAPK7, MAPK8, MAPK9, MAPKAPK2, MAPKAPK3, MAPT, MARCKS, MARK2, MBP, MCL1, MCTS1, MDM2, MED1,
MEF2A, MEF2D, MET, MFN2, MITF, MKNK1, MOS, MPL, MRTFA, MSN, MTOR, MUC1, MYB, MYBPC3, MYC, MYD88, MYL12B, MYOCD, MZF1, NACA, NCF1, NDRG1, NEFH, NEFM, NEUROD1,
NEUROG2, NFATC1, NFATC2, NFATC4, NFE2L1, NFE2L2, NFKB1, NFKB2, NFKBIA, NOS3, NR1D1, NR1I3, NR3C1, NR4A2, NTRK1, NTRK2, OPRD1, OPRK1, OSMR, PARP1, PAX3, PCBP2, PDE6G, PDGFRB, PDPK1,
PDX1, PEA15, PFKFB2, PGAP3, PGR, PHLPP1, PKD2, PKM, PLA2G4A, PLCB1, PLK1, PML, POLR2A, POU4F1, POU5F1, PPARA, PPARG, PPP1CA, PPP1R12A, PPP1R16B, PPP1R2, PPP1R2B, PPP1R3F, PPP2CA, PRKAA1,
PRKAA2, PRKACA, PRKCA, PRKCD, PRKCQ, PRKCZ, PRKD1, PSEN1, PTEN, PTK2, PTK2B, PTPN7, PTPRR, PTTG1, PXN, PYGB, RAB5A, RAB5B, RAD50, RAF1, RAP1GAP, RAPGEF1, RASGRF1, RASGRF2, RASSF1,
RB1, RCAN1, RDX, RELA, RELB, RET, RGS19, RHOA, RPS6, RPS6KA1, RPS6KA3, RPS6KA5, RPS6KB1, RPS6KB2, RPTOR, RRN3, SASH3, SCNN1B, SFPQ, SGK1, SH3BP5, SHC1, SHC3, SIK1, SIK2,
SIRPA, SLC9A1, SMAD1, SMAD2, SNAI1, SNAI2, SNCA, SNCAIP, SNTA1, SORBS3, SP1, SPAG5, SPHK1, SPHK2, SPRY2, SRC, SREBF1, SSH2, STAR, STAT1, STAT3, STAT5A, STAT5B, STIM1, STK38,
STMN1, STMN3, SUFU, SULT4A1, SVIL, SYN1, TAB1, TBC1D4, TBK1, TBX21, TCF3, TH, TNKS, TOB1, TOP2A, TP53, TRPC6, TSC2, UBTF, USF1, VHL, VIM, ZAP70, ZBED3, ZC3HAV1,
ZC3HC1
